Factor: Tcfl5 (transcription factor-like 5 (basic helix-loop-helix))
Species: Mus musculus
Database: ChIP-Atlas target genes
Method: ChIP-seq peaks within 1 kb of the transcription start site, averaged over public experiments; at most 1,000 genes are listed

Genes ranked by mean peak score (1000):
Anapc5, Tigd5, Eef1d, Pgm2l1, Acsl1, Fbxl5, Smarca5, Wac, Cables1, Slc5a6, Atraid, Rbfox2, Dym, Mex3b, Ddx18, Fadd, Ppm1a, Tasor2, Acot1, Mfsd1, Pdp1, Rhobtb3, Fam81a, Calm3, Pms1,
Ormdl1, Nfx1, Igf2r, Hacd1, Sfxn1, Ube2q1, Sipa1l2, Rnf145, Nudt5, Cdc123, Mrpl17, Hsd17b12, Deptor, Sec24d, Rcl1, Epg5, Ctnnd1, Btbd18, Micos10, Tnrc6b, Spred1, Gmds, Eprs1, Fbxo7, Prex1,
Clcn7, Slc39a6, Fasn, Elp2, Prpf40a, Arl6ip6, Fkbp6, Ccar1, Ncdn, AU040320, Shq1, Jpt1, Pik3ca, Ptpn23, Ppp1r12b, 2410002F23Rik, Klhl40, Tnfrsf19, Spo11, Ruvbl1, Fam98c, Taf7l2, Snrnp70, Kcnk5, Birc6,
Ccne1, Zfp882, Atrnl1, Armc8, Gas2, Fancf, Mtbp, Mrpl13, Fbxo30, Suco, Spidr, Tspan13, Trit1, Prdx1, Zfp1, Tab1, Eif3m, Angel1, Rnf130, Swi5, Golga2, Rad50, Snrpa1, D430041D05Rik, Maz,
Ndufaf4, Zc3h7a, Trim71, Msra, Hjurp, A730008H23Rik, Fam184b, Tuft1, Cks2, Zxdc, Rpp38, Scpep1, Ythdc1, Trmo, Ogfod3, Hexd, Atxn10, Wdr36, Eno1, Zkscan6, Trim33, Prr3, Gnl1, Zmym6, Zgrf1,
Larp7, Taok2, Stt3b, Rfx5, Ten1, Acox1, Topors, Tzmp1, Desi2, N4bp1, Tmem175, Gak, Smyd5, Socs2, Iah1, Tubgcp3, Ankrd28, Ube2s, Ube2t, Triap1, Gatc, Tmed8, Samd15, Tmem131l, Raf1,
Henmt1, Siva1, Rnf212b, Ube3d, Hnrnpr, Prkn, Pacrg, Krtcap3, Ddx23, Usf2, Akap11, Nup205, Hemk2, Acin1, 1700123O20Rik, Stag3, Gpc2, Tbc1d2, Crip2, Adad1, Gphn, Itgb3bp, Efcab7, Wdr73, Pbrm1,
Tnip2, Dhcr24, Inpp5f, Nsfl1c, Ascc1, Anapc16, Rpl5, Picalm, Fam178b, Tbkbp1, Caprin2, Stard7, Eefsec, Immp2l, Zfp398, Acot4, Pa2g4, Sde2, Prps1l3, Mipol1, Pibf1, Dis3, Ckap5, Ezh2, Abhd18,
Ubtd1, Mms19, Dph6, Ap1ar, Gpatch8, Pias4, Capn10, Rab36, Trank1, Foxp2, Atp5f1e, Rundc3b, Tbcd, Pgp, Tti1, Rprd1b, Fam53a, Hat1, Rwdd2a, Pgm3, Ica1l, Ppp1r3c, Vps33a, Ubxn4, Opn3,
Cep68, Laptm4a, Mtln, Mettl18, BC055324, Naglu, Tatdn3, Nsl1, Mthfd2, Slc9d1, Nkd2, Dcun1d2, Sumo3, Txnip, Coq8a, Acot6, Ubxn8, Ss18l1, Psma7, Elavl4, Smyd4, Rpa1, Idi1, Cabin1, Slc35h1,
Mrpl28, Dck, Exoc6, Hnrnpd, Riox2, Atp5mc2, Abcc8, Bltp1, Insig2, Psip1, Metap1d, Glt1d1, Galc, Shmt1, Tmem107, Septin3, Hilpda, Kpna3, Mtmr10, Ppia, Zfp800, Arf1, Osbpl1a, Mthfr, Clcn6,
Tusc1, Inip, Dcaf11, Tdrd12, Rbck1, Sh3gl3, Eif4b, Zfp688, Slc7a2, Gtf2a1, Zfp68, Zfp12, Ptpn2, Runx1t1, Zswim9, Lig1, Hacd3, Tfrc, Melk, Pick1, Abhd17c, Marchf10, Spring1, Rnft2, Zfp438,
Cep85, Aprt, Coa6, 1810055G02Rik, Gtf2h2, Zfp518a, Nup214, Kifc3, Mettl25, Ccdc59, Thbs3, Mtx1, Nucb2, Exosc5, Bckdha, Slc39a9, Erh, Tram1, Kdm3a, Ufsp2, C2cd5, Cfap96, St7, Ran, Hgh1,
Uqcc6, Vamp9, Rad18, Usp39, Rpl27a, Ubc, Vma12, Smarca4, Poldip2, Fnip2, Apbb2, Alad, Zfp91, Lpxn, Auh, Ppp2r1a, Ctbp1, Piwil1, Arhgef37, Rpn1, Dpf2, Pyroxd1, Hunk, Pts, Ifrd1,
Ssbp1, Spats2, Zbtb8os, Rbbp4, Snrpd1, Nup50, Rsbn1, Tfip11, Rbm28, Rsl1d1, Npat, Atm, Zbtb9, Trim28, Dynlt2a2, Dynlt2a3, Gna13, Ahsa2, Taf9, Rad17, Itfg2, Ak6, Enah, Dut, Trap1,
Myo5a, Slc6a16, Stk32c, Lrrc27, Lcorl, Thop1, Cdk5rap3, Rpl22l1, Fbxo3, 4931422A03Rik, Mrtfb, Tada1, Polr3f, Dzank1, Ccnyl1, Ube3a, Mysm1, Mrm3, Glod4, Ermardl2, Tent5d, Chmp1b2, Hccs, Gm15246, Mfn2,
Pak1ip1, Dclre1b, Ap4b1, Armc5, Acot2, Zfp696, Ipo11, Slc20a1, Sil1, Zscan18, Ep400, Cox7a2, Adpgk, Tmed3, Traf5, Pld6, Nup54, Shc1, Cks1b, Dcaf1, Fbxw11, Gnaz, Mettl13, Cutc, Cox15,
Mrpl15, Cystm1, Dus3l, Espl1, Ydjc, Ccdc116, Pwwp2a, Alms1, Zfp296, Gfpt1, Plag1, Cdk20, Ptdss1, Mterf3, Gid4, Nudcd2, Hmmr, Vash2, Socs1, Etfa, Rnaseh2b, Polr2m, Bhlhe41, Pemt, Sf3a2,
Plekhj1, Alpl, Tuba1b, Dstyk, Grin1, Grk5, Srcap, Cdca7l, Fpgs, Sf3b1, Shisa3, Cep63, Anapc13, Ppid, Puf60, Smchd1, Rasd2, Ralgapa2, Thtpa, 2310033P09Rik, Med31, 4930563E22Rik, Sgo1, Anapc10, Abce1,
Agk, Mt2, Insig1, Ptf1a, Dhx30, Ppp1r15b, Cotl1, Serpinb6a, Flcn, Rptor, Ticrr, Ncoa4, Kifc1, Adam10, 6430548M08Rik, Tcte3, Khdrbs1, Sumf1, Hdhd3, Septin2, Mafk, Hdlbp, Ung, Ppp2r5c, Tpst2,
Poli, Mrpl42, Me2, Yap1, Scrib, Sgf29, Pfkp, Wdr89, Msh3, Dhfr, Kmt2c, Wars2, Arhgap12, Rfc1, Mad2l2, Hsd17b4, Bsg, Thrap3, Mlh3, Wapl, Tmem97, Mia2, Mov10l1, Trmt9b, Elp1,
Cdan1, Abitram, Pkp4, Ccdc148, Sycp1, Stmn1, Nsun7, Asxl2, Ttc9c, Hnrnpul2, Fam234a, Dvl2, Cds2, Tatdn2, Mphosph9, Mtrfr, Map9, Grb10, Sh3gl1, Rwdd1, Lman2l, Atp6v1h, Nucleolin, Strap, Cep162,
Cdk8, St14, Dipk1b, Nufip2, Timm9, Hyou1, 2700049A03Rik, Rab8a, Exosc8, Ermard, Drg1, Alg5, Sap18b, Sap18, Rgs9, Csde1, Stoml2, Ankrd10, Pim3, Polr3b, Romo1, Nfs1, Clba1, Zfp667, Nmnat3,
Gna12, Cfap20, Magi2, Rai1, Rps28, Ndufa7, Gtf2f2, Ciart, Edrf1, Alx1, Pip4p1, Rbm14, Gm21992, Ermardl1, Cdk5rap2, Slc25a32, Gabarapl1, Dcaf13, Calhm6, Mrpl48, Nipsnap3b, Naf1, Nopchap1, Anks1b, Slc4a8,
Tmsb10, Tmem258, Fen1, Smc6, Glrx5, Gen1, Nup210, Igdcc4, Cops3, Nup153, Fh1, Tcof1, Mis18a, Stard6, Atosa, Cipc, 4930503L19Rik, Tbl1x, Notch3, Rab5if, Psmg4, Tmie, G3bp2, Als2cl, Slc35b2,
Bcl2l1, Klhdc9, Itpk1, Ppp1ccb, Ppp1cc, Net1, Ccdc166, Spcs1, Glt8d1, Akr1b1, Pfn4, Ncaph, Ctsl, Cnnm2, Cstf1, Aurka, Aars2, Whr1, Dxo, Rbm33, Plch1, Rnf32, Nanp, Ccdc125, Hormad1,
Csnk1g3, Nupr2, Pole4, Btbd8, Cycs, Calr3, 1700030K09Rik, Zfp397, Rassf1, Ckap2, Ccni, 2010109A12Rik, Thap7, Taf11, Pik3r3, Nxf1, Anks1, Tmem25, Spout1, Scaf1, Atp12a, Rtf2, Zfp446, Etaa1, Oser1,
Srsf1, Ccdc61, Rfesd, Mga, Dicer1, Zcwpw1, Mepce, Ube2d2b, Ccnt2, Plekhg4, Uqcrq, Reln, Wdfy1, Rab3gap2, Piwil2, Pwp1, Kifbp, Idh3a, Bcl2l11, Ankrd53, Mnd1, Apba1, Txndc9, Mbd3, Eif5b,
Mfsd2a, Sfmbt1, Dyrk1a, Rhbdd3, Ewsr1, Lyn, Rorc, Mcmdc2, Asf1b, Srsf6, Lbr, Pafah1b3, Il3ra, Xpnpep3, St13, Gosr2, Actb, Fzd10, Tmem14c, Snrnp35, Sun1, Pdss1, Rheb, Aacs, Nol11,
Dnph1, Vkorc1, Pnldc1, Mex3c, Efcab14, Med26, Zbtb40, Ap1m1, Meiob, Prpf19, Tex12, Ndufaf3, Ipo13, Nemf, Tpp2, Vezt, Fgd6, Gabrd, Ppat, Paics, Qdpr, Adissp, Lypd4, Dmrtc2, Recql4,
Lrrc14, P4hb, Nle1, Tef, Sycp2, Srp54a, Spry1, Mrpl27, Eme1, Negr1, Zfp90, Tesmin, Nolc1, Atl3, Slc25a31, Ptp4a2, Mpc2, Dcaf6, Lrrc57, Haus2, Sco2, Lsm4, Srfbp1, Ube2n, Dcdc2a,
Atp9a, Tmem260, Zbtb46, Slc6a20a, Twist2, Skp1, Sox30, Rabep2, Tut4, Spdye4b, Rbak, Mars1, Mib1, Rnf216, Hap1, Apln, Ergic1, Zbtb21, Ttc32, H13, Serac1, Pola2, Gtf2h5, Uspl1, Tmem250,
Celf6, Noazfp, Nudt1, Gtf2b, Nrxn1, Ctcf, Tusc3, Dpy19l2, Mapk8ip3, Atf2, Phactr4, Ptbp3, Gsk3b, Tctn1, Spink2, Atg101, Tcp11l2, Smg9, Camta1, Ddit3, Siah2, Fubp1, Dnajb4, Pla2g6, Nsun6,
Cfap97, Arl5b, Edaradd, Mideas, Pcbp2, Cmss1, Stpg4, Eif3c, Cct4, Taok1, Ier5, Ppp1r8, Nudt9, Slc16a1, Rasl2-9, Ehd1, Ppwd1, Macrod1, Cenpk, Prmt2ip, Mocs3, Dpm1, Noct, D16Ertd472e, Ssbp2,
Kcna7, Rab39a, Mindy4, Xpot, Snx5, Mgme1, Kri1, Nedd4, Ift140, Slc43a2, Ezr, Blvra, Ubr7, Tomt, Lamtor1, Gon7, Gm20604, Qars1, Mapk8ip2, Junb, Ctdp1, Cherp, Mast4, Rps5, Leng8,
Ccne2, Pcdh8, Trpv4, Cdk19, Taf4b, Rab42, Tmem11, Dpy19l3, Pdhx, Pcnx1, Nuak2, Apip, Mvd, Oxa1l, Polr2a, Pgd, Itga6, Gsc2, Dis3l, Tmem191, Mri1, Pdcd11, Atp5mk, Agbl3, Gpr176,
Gfus, Gm17266, Cenpu, Trak2, Slc33a1, Epb41l5, Tmod2, Map2k1, Rrs1, Nampt, Tsc1, Psen1, Rfc5, Cul9, Zfp451, Mlh1, Epm2aip1, Pals2, Gsdme, Kbtbd2, B3galnt2, Mccc2, Kin, Atp5f1c, Tfap4,
Krit1, Iba57, Ankib1, Dnajc16, Chchd3, Upf3a, Tfb1m, Tmem64, Fancc, Mcts2, Pmaip1, Vwa2, Cdc42ep4, Npm1, Dstn, Acat2, Mecr, Adad2, Bpi, Map3k7, Pdrg1, Zfp2, Ss18l2, Cpeb2, Rfx2,
Tiparp, Ddb1, Cplx3, Nefl, Taf1d, Setdb2, Gm45935, Cab39l, Bkgd, Plekhb2, Camk2d, Rrn3, Gtf3c2, Degs1, Epb41, Txnl1, Bbs9, Zfp248, Polr2h, Clcn2, Psme3, Ddx21, Palb2, Dctn5, Cops7a,
Elp6, Zfp385b, Rpf2, Akap1, Zfp668, Zfp646, Mesp1, Kbtbd11, Slc30a7, Golm2, Extl2, Exd1, Dazap1, Chp1, Rasl11b, Dixdc1, Man1a2, 9130401M01Rik, Tarbp1, Isyna1, Megf9, Trpc4ap, Sars1, Rundc1, Ptges3l
